macromolecule modification (GO:0043412)
Caenorhabditis elegans, WormEnrichr library GO Biological Process 2018

Set type: genes annotated to a Gene Ontology biological process

Genes (11):
- F26F4.8 (C2H2-type domain-containing protein)
- phy-2 (Prolyl 4-hydroxylase subunit alpha-2)
- dpy-18 (Prolyl 4-hydroxylase subunit alpha-1)
- lin-13 (Zinc finger protein lin-13)
- sdz-12 (Zinc finger protein sdz-12)
- mep-1 (MOG interacting and ectopic P-granules protein 1)
- spr-3 (Suppressor of presenilin protein 3)
- pdi-2 (Protein disulfide-isomerase 2)
- cdd-1 (Cytidine deaminase)
- row-1 (C2H2-type domain-containing protein)
- cdd-2 (Cytidine deaminase)
